# Glutamate-cysteine ligase deficiency

Organism: Homo sapiens
Source: Orphanet rare diseases and associated genes

A disorder that is principally characterized by hemolytic anemia, (usually rather mild), however, the presence of neurological symptoms has also been reported.

Associated genes (1):
- GCLC (glutamate-cysteine ligase catalytic subunit): disease-causing germline mutation(s), PMID:10515893 PMID:18024385

Identifier: ORPHA:33574
Parent terms: is a Disorder of the gamma-glutamyl cycle; is a Hemolytic anemia due to hexose monophosphate shunt and glutathione metabolism anomalies
